Clathrin adaptor, alpha/beta/gamma-adaptin, appendage, Ig-like subdomain
Homo sapiens, Harmonizome dataset InterPro Predicted Protein Domain Annotations

Link: https://www.ebi.ac.uk/interpro/entry/IPR008152
Set type: protein domain
Association: protein-protein domain associations by sequence similarity to domain signatures
Measurement: association by computational motif search

Genes (9):
AP1B1, AP2B1, GGA1, AP1G1, AP2A2, AP2A1, GGA2, AP1G2, GGA3
